Organism: Homo sapiens
Source: Harmonizome dataset DisGeNET Gene-Disease Associations
Set type: disease
Association: gene-disease associations curated from genetic association studies
Measurement: genetic association by data aggregation from genome-wide association and other genetic association studies

Genes (12):
- MCIDAS (multiciliate differentiation and DNA synthesis associated cell cycle protein)
- LAMC2 (laminin subunit gamma 2)
- RUNX1T1 (RUNX1 partner transcriptional co-repressor 1)
- AKR1C4 (aldo-keto reductase family 1 member C4)
- MDM4 (MDM4 regulator of p53)
- DRD3 (dopamine receptor D3)
- APOE (apolipoprotein E)
- MIF (macrophage migration inhibitory factor)
- ATM (ATM serine/threonine kinase)
- ACE (angiotensin I converting enzyme)
- CSF2 (colony stimulating factor 2)
- ATR (ATR checkpoint kinase)

Gene list: Mild Dementia
Link: https://www.disgenet.org/browser/0/1/0/C3494623
